Organism: Homo sapiens
Source: CellMarker 2.0
Tissue: Heart
Condition: normal

Marker genes (5):
- CSPG4 (chondroitin sulfate proteoglycan 4): reported as NG2; experiment (PMID 33017217, 34793438); review (PMID 32040933)
- TBX18 (T-box transcription factor 18): review (PMID 32040933)
- Pdgfrβ: review (PMID 32040933)
- THY1 (Thy-1 cell surface antigen): reported as CD90; experiment (PMID 33017217)
- PDGFRB (platelet derived growth factor receptor beta): experiment (PMID 33017217)

Cell type: Pericyte, Heart
Cell Ontology: CL:0000669
Papers: Cardiac Fibroblast Diversity. Annual review of physiology 2020 (PMID 32040933) | Single-Cell Transcriptome Analysis Reveals Dynamic Cell Populations and Differential Gene Expression Patterns in Control and Aneurysmal Human Aortic Tissue. Circulation 2020 (PMID 33017217) | Identification of astroglia-like cardiac nexus glia that are critical regulators of cardiac development and function. PLoS biology 2021 (PMID 34793438)
